# PITX1 (paired like homeodomain 1)

Organism: Homo sapiens
Source: ChEA3 tissue library, hematopoietic
Content: genes co-expressed with the factor in samples of this tissue

Co-expressed genes (300):
MYBPH, APOC2, KIRREL2, IGF1, TIFAB, DUXAP2, GRIN2D, HMX2, SHISA7, RP11-350O14.18, RP11-761N21.2, TUBB7P, DUSP5P1, RP11-271K11.1, GSTM3P1, PSMA8, HPD, SDC3, CHI3L1, HMGN1P14, ANKRD63, RHBDL3, KATNBL1P2, NKD2, TIMM50,
AGRN, RNF224, CELF4, SATB2, GOLGA8J, MTHFD2P1, PPM1N, RP11-113I24.1, GPR85, BCDIN3D, OPN3, CHST5, RP11-93O17.2, HMX3, KCNC3, KLLN, ARHGAP44, HORMAD1, FOXP2, NOVA1, RP11-5A19.5, LMO3, UTF1, RP11-290I21.2, EMX2,
MEIOSIN, PDGFA, CAMK2B, CACNA1E, APOC4-APOC2, RTL3, IRX3, RAB12, RPL7P40, DPP6, ZNF688, FCAMR, CELF5, GIPR, SACK1H, RPS3AP46, UBTFL9, ARID3A, CTD-2575K13.6, TRPM4, ATRN, ENPP1, TMEM190, SLC25A48, MLLT1,
NEUROD1, GBP1P1, TGFBR3L, CACNA1A, TRIM72, HBZP1, EFR3B, SLC6A21P, GCM1, SLITRK2, RP11-193H5.9, BCL2L10, POU2F3, CFAP157, DMWD, ZNF66, NDFIP2, AC004386.4, CTD-2062F14.2, RP11-628J14.1, CCR2, RP5-928E24.4, SIX3, RP11-578F21.6, MSX1,
ABCD2, PPIL6, TONSL, GOLGA8N, FGF8, GABBR2, ZNF414, PCNX2, AC091493.1, SNRPGP2, KCNN2, PTGIR, RPP25, GFY, WNT6, SFI1, RP11-736N17.11, SHROOM1, EMP2, HES7, SIX5, RP5-875O13.6, AC006509.7, GPR35, NEUROG3,
RP11-354K4.1, RHOXF2B, UBE2SP2, ITGAL, JSRP1, RP11-154D6.2, RP11-43P5.1, UBTFL11, JAG2, GRIP1, AC006987.5, DPP9, NIFKP4, HINT3, FGFR3, AC234582.2, ESRRAP1, TUBA3C, CTC1, PGBD4, AC073150.6, SCUBE1, RP11-203P23.2, TFAP2C, RP11-201K10.3,
CCR4, IGLV3-4, CYP2G2P, AC004870.5, GOLGA8EP, ALG14, PCMTD1P1, HNRNPABP1, MIR9-1HG, CPEB1, ELK2AP, TRIM41, HOOK2, RP11-677O4.4, MAPKAPK5P1, IGLCOR22-2, SOWAHB, RP13-582O9.6, CTB-60B18.22, ADRB1, CNOT7P2, LRTM1, RP11-451H23.2, RP11-259G18.3, ZNF483,
SNX18P14, PCDHB1, GNG13, NEUROD2, AFMID, RP11-451G4.2, ACTR3BP3, ANKS4B, OR4F16, OR4F29, AC008686.1, RP11-702C7.2, OPLAH, ZNF280A, GATD1, SLC60A2P1, NTNG1, WNT10B, OPN1MW3, PCSK9, C19orf81, RPL12P34, FGF18, UNC5C, LRRC37A,
GTF2IRD1, RAC1P9, CRB1, EPN1, RPGRIP1, MICC, GJD3, MARVELD3, RP11-45H22.2, TRIML2, FAM110D, LPIN3, ASS1P5, TFAP4, GRIA4, CSKMT, CTB-54O9.9, TMEM107, FADS3, KSR1P1, KCNK16, EXOC7P1, MRPS17P3, PPFIA3, CNKSR2,
RP11-552J9.11, RP11-483E23.12, RP11-536P16.11, CH17-184J24.5, AC005042.1, AC006499.9, AC007322.5, AC008622.1, AC008641.1, AC011380.1, AC012363.1, AC016734.1, AC018902.1, AC022210.1, AC026449.1, AC055866.1, AC069499.1, AC073130.2, AC091304.1, AC098784.1, AC104581.1, AC105009.1, AC126407.1, AL049872.1, AL138751.1,
AL158839.1, AL356135.1, AP001888.1, CR759815.1, CR847794.1, CT476828.15, CT476828.7, CT476828.8, CTD-2031P19.4, GU182354.5, GU182358.3, HCG19P, IGHD1-1, IGHD1-14, IGHD1-20, IGHD1-26, IGHD1-7, IGHD1OR15-1A, IGHD1OR15-1B, IGHD2-21, IGHD4-11, IGHD4-17, IGHD4-23, IGHD4-4, IGHD4OR15-4A,
IGHD4OR15-4B, IGHD5-12, IGHD5-18, IGHD5-24, IGHD5-5, IGHD5OR15-5A, IGHD5OR15-5B, IGHD6-13, IGHD6-19, IGHD6-25, IGHD6-6, IGHD7-27, IGHV1OR16-2, IGHVIII-22-2, KRT18P53, NMTRS-TGA3-1, RP1-66C13.2, RP11-145M9.2, RP11-157B13.10, RP11-23E10.5, RP11-324E6.8, RP11-395E19.5, RP11-432M8.4, RP11-435I10.6, RP11-467N20.8
